# increased circulating interleukin-16 level

Organism: Mus musculus
Source: Mouse Genome Informatics, Mammalian Phenotype annotations of single-gene genotypes

increase in the amount in the blood of a cytokine produced by activated T-cells that stimulates the migration of CD4-positive lymphocytes and monocytes

Genes whose perturbation gives this phenotype (1):
- Slamf6 (SLAM family member 6): Slamf6<tm1Dhow>/Slamf6<tm1Dhow> PMID:15879084

Identifier: MP:0008632
Synonyms: increased circulating IL-16 level; increased circulating IL16 level; increased circulating LCF factor level; increased circulating lymphocyte chemoattractant factor level
Parent terms: is a abnormal circulating interleukin-16 level; is a increased circulating interleukin level
